Relations of Homo sapiens TRMT61A in curated interaction databases, through Pathway Commons

TRMT61A interacts with AKT1 (BioGRID) [PMID 35831314]; AP1B1 (BioGRID) [PMID 22863883]; AP1M2 (BioGRID) [PMID 35831314]; AP1S1 (BioGRID) [PMID 35831314]; ARHGEF11 (IntAct/BioGRID) [PMID 26186194, 28514442, 33961781]; ARHGEF12 (IntAct/BioGRID) [PMID 26186194, 28514442, 33961781]; BRD7 (BioGRID) [PMID 30940648]; CAMK2D (IntAct/BioGRID) [PMID 28514442, 33961781]; CAMSAP2 (BioGRID) [PMID 35831314]; CAND1 (IntAct/BioGRID) [PMID 21145461]; CCP110 (BioGRID) [PMID 33961781]; CCT2 (BioGRID) [PMID 33961781]; CCT6A (BioGRID) [PMID 33961781]; CCT6B (BioGRID) [PMID 33961781]; CCT7 (BioGRID) [PMID 33961781]; CDC42BPG (BioGRID) [PMID 33961781]; COPS5 (IntAct/BioGRID) [PMID 21145461]; CUL4B (BioGRID) [PMID 35831314]; DPYSL2 (BioGRID) [PMID 35831314]; DYRK3 (IntAct/BioGRID) [PMID 32707033]; EIF2A (BioGRID) [PMID 33961781]; EMILIN1 (IntAct/BioGRID) [PMID 28514442]; EPHA1 (IntAct) [PMID 31413325]; EPPK1 (BioGRID) [PMID 35831314]; EVL (IntAct/BioGRID) [PMID 28514442, 33961781].
TRMT61A interacts with FHL2 (IntAct/BioGRID) [PMID 26186194, 28514442, 33961781]; G6PD (BioGRID) [PMID 35831314]; GRK4 (IntAct/BioGRID) [PMID 32707033]; GTF3C2 (BioGRID) [PMID 33961781]; H3-3A (BioGRID) [PMID 36089195]; H3-3B (BioGRID) [PMID 36089195]; H3C1 (BioGRID) [PMID 36089195]; H3C10 (BioGRID) [PMID 36089195]; H3C11 (BioGRID) [PMID 36089195]; H3C12 (BioGRID) [PMID 36089195]; H3C2 (BioGRID) [PMID 36089195]; H3C3 (BioGRID) [PMID 36089195]; H3C4 (BioGRID) [PMID 36089195]; H3C6 (BioGRID) [PMID 36089195]; H3C7 (BioGRID) [PMID 36089195]; H3C8 (BioGRID) [PMID 36089195]; HDAC1 (IntAct/BioGRID) [PMID 23752268]; HELZ (BioGRID) [PMID 33961781]; HEXA (BioGRID) [PMID 35831314]; HMGCS1 (BioGRID) [PMID 35831314]; IFI16 (BioGRID) [PMID 31665637]; INPP4B (BioGRID) [PMID 35831314]; JUN (IntAct) [PMID 25609649]; KLHL26 (BioGRID) [PMID 33961781]; KPNA1 (BioGRID) [PMID 22863883].
TRMT61A interacts with KRT18 (BioGRID) [PMID 35831314]; LIMCH1 (BioGRID) [PMID 22863883]; MARS1 (BioGRID) [PMID 26344197]; MAST1 (IntAct/BioGRID) [PMID 32707033]; METTL1 (BioGRID) [PMID 26344197]; MTOR (BioGRID) [PMID 26344197]; MTREX (BioGRID) [PMID 26344197]; MYLK (IntAct/BioGRID) [PMID 32707033]; N4BP2L2 (BioGRID) [PMID 33961781]; NANOG (BioGRID) [PMID 26687479]; NMT1 (BioGRID) [PMID 35831314]; NPM1 (BioGRID) [PMID 22863883]; PBLD (IntAct/BioGRID) [PMID 26186194, 28514442, 33961781]; PLK3 (IntAct/BioGRID) [PMID 32707033]; RAF1 (BioGRID) [PMID 36244648]; RARA (BioGRID) [PMID 22863883]; RBFOX2 (IntAct/BioGRID) [PMID 26186194, 28514442, 33961781]; RICTOR (BioGRID) [PMID 33961781]; RLIM (BioGRID) [PMID 33961781]; SBF1 (BioGRID) [PMID 33961781]; SCIN (BioGRID) [PMID 35831314]; SIRT6 (BioGRID) [PMID 34244565]; SNRK (IntAct/BioGRID) [PMID 32707033]; SOX2 (BioGRID) [PMID 34732716]; SRP9 (IntAct/BioGRID) [PMID 28514442, 33961781].
TRMT61A interacts with SSB (BioGRID) [PMID 35271311]; TARDBP (BioGRID) [PMID 35831314]; TCF7L2 (BioGRID) [PMID 33961781]; TCL1A (IntAct/BioGRID) [PMID 32296183]; TLN2 (BioGRID) [PMID 26344197]; TRIM25 (BioGRID) [PMID 29117863]; TRIM67 (BioGRID) [PMID 36215168]; TRMT1 (BioGRID) [PMID 35831314]; TRMT6 (IntAct/BioGRID/HPRD) [PMID 16043508, 22939629, 26186194, 26344197, 28514442, 33961781]; TUBA1A (BioGRID) [PMID 33961781]; TUBB8 (BioGRID) [PMID 33961781]; USE1 (IntAct) [PMID 19369418]; VPS35 (BioGRID) [PMID 22939629]; VPS36 (BioGRID) [PMID 22939629, 26344197]; WDR59 (BioGRID) [PMID 33961781]; WRAP53 (BioGRID) [PMID 33961781]; ZNRD2 (BioGRID) [PMID 33961781]; ZRANB1 (BioGRID) [PMID 35944360].
TRMT61A is in a complex with TRMT6 (IntAct) [PMID 14681455, 16043508, 26470919, 29072297].